# autosomal recessive intellectual developmental disorder 53

Organism: Homo sapiens
Source: Rat Genome Database disease ontology annotations
Evidence codes: IAGP association of genotype and phenotype

A neurodevelopmental disorder characterized by severely delayed psychomotor development, hypotonia apparent since infancy, and early-onset seizures in most patients.

Genes annotated directly (2):
- PIGG (phosphatidylinositol glycan anchor biosynthesis class G (EMM blood group)): IAGP from ClinVar; IAGP from OMIM; IAGP from ClinVar PMID:16199547; 3 more
- GTPBP3 (GTP binding protein 3, mitochondrial): IAGP from ClinVar PMID:25741868

Identifier: DOID:9005541
Synonyms: glycosylphosphatidylinositol biosynthesis defect 13; GPIBD13; intellectual developmental disorder, autosomal recessive 53; INTELLECTUAL DISABILITY, AUTOSOMAL RECESSIVE 53; Mental Retardation, Autosomal Recessive 53; MRT53
Parent terms: is a autosomal recessive intellectual developmental disorder; is a Glycosylphosphatidylinositol Deficiency
